# GOBP_CARBOXYLIC_ACID_BIOSYNTHETIC_PROCESS

Organism: Mus musculus
Source: MSigDB 2026.2.Mm, GO biological process

carboxylic acid biosynthetic process

Members (324):
Abat, Abcc1, Abcd1, Abcd2, Abcd3, Abhd2, Abhd3, Acaa1a, Acaa1b, Acaca, Acacb, Acadl, Acadvl, Acly, Acmsd, Acot7, Acot8, Acox1, Acox2, Acsbg1, Acsbg2, Acsf3, Acsl1, Acsl3, Acsl4,
Acsm1, Acsm2, Acsm3, Acsm4, Acsm5, Acss1, Acss2, Agt, Agxt, Agxt2, Akr1a1, Akr1d1, Aldh18a1, Aldh1a1, Aldh1a2, Aldh1a3, Aldh1a7, Aldh8a1, Alox12, Alox12b, Alox15, Alox5, Alox5ap, Alox8, Aloxe3,
Amacr, Angptl4, Anxa1, Aox1, Apoa4, Apoa5, Apoc1, Apoc2, Apoc3, Armc5, Asah2, Asl, Asns, Aspa, Ass1, Atcay, Atp2b4, Avp, Avpr1a, Baat, Bcat2, Bhmt, Bhmt2, Brca1, Cacna1a,
Cad, Camp, Carns1, Cbr4, Cbs, Cd74, Ceacam1, Ceacam2, Ces1a, Ces1e, Ces1f, Ces1g, Cln3, Cop1, Cth, Cthrc1, Cyp1a1, Cyp27a1, Cyp2c23, Cyp2c40, Cyp2c54, Cyp2c65, Cyp2c66, Cyp2c67, Cyp2c68,
Cyp2c69, Cyp39a1, Cyp4a10, Cyp4a12a, Cyp4a12b, Cyp4a14, Cyp4a29, Cyp4a30b, Cyp4a31, Cyp4a32, Cyp7a1, Cyp7b1, Cyp8b1, Daglb, Dao, Dcaf5, Decr2, Dhrs3, Dhrs9, Dpyd, Dpys, Edn1, Edn2, Ehhadh, Eif6,
Elovl1, Elovl2, Elovl3, Elovl4, Elovl5, Elovl6, Elovl7, Erlin1, Erlin2, Errfi1, Fabp1, Fabp5, Fads1, Fads2, Fads2b, Fads3, Fasn, Fcer1a, Fgf15, Fgfr4, Folh1, Gabrb3, Gad1, Gad2, Gamt,
Gatm, Ggt1, Ggt5, Gip, Gls, Glul, Gne, Got1, Got1l1, Got2, Gpihbp1, Gpt2, Gstm1, Gstm2, Gstm4, Gstm7, Gsto1, Gstp1, Gstp2, Gstp3, Gulo, Haao, Hacd1, Hacd2, Hacd3,
Hacd4, Hao1, Hnf1a, Hnf4a, Hoga1, Hpgds, Hsd17b10, Hsd17b12, Hsd17b4, Hsd17b8, Htt, Ido1, Ighe, Il1b, Insig1, Insig2, Kat2b, Kif12, Klhl25, Kmo, Kyat3, Kynu, Lias, Lipc, Lipg,
Lipt2, Lpgat1, Lpl, Lta4h, Ltc4s, Malrd1, Mapk9, Mcat, Me3, Mgst2, Mgst3, Mid1ip1, Mif, Mlxipl, Mlycd, Mthfd1, Mthfd1l, Mthfd2, Mthfr, Mtr, Mtrr, Myo5a, Nags, Nanp, Nans,
Ndufab1, Nit2, Nme1, Nme2, Noxred1, Nr1d1, Nr1h2, Nr1h3, Oat, Olah, Otc, Oxsm, Pah, Park7, Pcbd1, Pcbd2, Pck2, Pdk4, Pecr, Per2, Pex2, Pfkfb1, Pfkfb2, Phgdh, Pibf1,
Pklr, Pla2g10, Pla2g1b, Pla2g3, Pla2g4a, Pla2g4f, Pla2g5, Plaa, Plp1, Pnlip, Pnliprp1, Pnliprp2, Pnpla8, Prg3, Prmt3, Prox1, Prxl2b, Psat1, Psph, Ptgds, Ptges, Ptges2, Ptges3, Ptges3l, Ptgis,
Ptgs1, Ptgs2, Pycr1, Pycr2, Pycr3, Qki, Rbp1, Rdh1, Rdh10, Rdh16, Rdh16f2, Rdh19, Rdh9, Rgn, Sardh, Scap, Scd1, Scd2, Scd3, Scd4, Sco1, Scp2, Sds, Sephs1, Sephs2,
Shmt1, Shmt2, Sigmar1, Sirt1, Sirt2, Slc27a2, Slc27a5, Slc45a3, Sphk1, Srebf1, Srr, Star, Stard4, Syk, Tbxas1, Tecr, Tecrl, Tmem135, Trib3, Ubr4, Ugdh, Upb1, Uros, Wdtc1

Exact source: GO:0046394
